peptidase activity
Arabidopsis thaliana, Gene Ontology annotations

Catalysis of the hydrolysis of a peptide bond. A peptide bond is a covalent bond formed when the carbon atom from the carboxyl group of one amino acid shares electrons with the nitrogen atom from the amino group of a second amino acid.

Identifier: GO:0008233
Synonyms: hydrolase, acting on peptide bonds; peptide hydrolase activity; protease activity
Parent terms: is a hydrolase activity; is a catalytic activity, acting on a protein
Child terms with annotated genes: endopeptidase activity (334); ATP-dependent peptidase activity (37); cysteine-type peptidase activity (146); serine-type peptidase activity (191); metallopeptidase activity (89); exopeptidase activity (93); omega peptidase activity (14); ubiquitin-like protein peptidase activity (101); aspartic-type peptidase activity (77); threonine-type peptidase activity (13)
Aspect: molecular function
Further genes annotated only to more specific terms: 469
Evidence codes: IBA biological aspect of ancestor; IDA direct assay; IEA electronic annotation; IGI genetic interaction; IMP mutant phenotype; ISS sequence or structural similarity

Genes annotated directly (24):
- AT2G03200 (Eukaryotic aspartyl protease family protein): enables, IDA PMID:30778561; IEA
- AT4G36860 (LIM domain-containing protein): enables, IDA PMID:32209225; IEA
- AT1G09300 (Metallopeptidase M24 family protein): enables, IMP PMID:25862457
- PCS1 (Eukaryotic aspartyl protease family protein): enables, IDA PMID:15723040
- PBA1 (N-terminal nucleophile aminohydrolases (Ntn hydrolases) superfamily protein): enables, IMP PMID:19833761
- UBP27 (ubiquitin-specific protease 27): enables, IDA PMID:24707813
- PLSP1 (plastidic type i signal peptidase 1): enables, IMP PMID:16275749; IDA PMID:25182596; IEA
- GGP3 (Class I glutamine amidotransferase-like superfamily protein): enables, IDA PMID:21712415; IEA
- AT1G69020 (Prolyl oligopeptidase family protein): enables, IBA; IEA
- DAR2 (DA1-related protein 2): enables, IDA PMID:32209225
- DA1 (DA1): enables, IDA PMID:28167503; IDA PMID:32209225; IMP PMID:36161927; IEA
- GGP1 (Class I glutamine amidotransferase-like superfamily protein): enables, IDA PMID:21712415; IEA
- AT5G51740 (Peptidase family M48 family protein): enables, IGI with SGD:S000001795 PMID:28936218
- FTSH6 (FTSH protease 6): enables, IMP PMID:16157880
- RD21A (Granulin repeat cysteine protease family protein): enables, IDA PMID:15266051
- AT4G11320 (Papain family cysteine protease): enables, IDA PMID:23460027
- AT3G15710 (Peptidase S24/S26A/S26B/S26C family protein): enables, IEA; IBA
- DEG7 (DegP protease 7): enables, IDA PMID:20089771; IEA
- DEG8 (Trypsin family protein with PDZ domain-containing protein): enables, IDA PMID:17449806; IBA; IEA
- AT1G52600 (Peptidase S24/S26A/S26B/S26C family protein): enables, IEA; IBA
- AT4G17740 (Peptidase S41 family protein): enables, IDA PMID:34002114
- DEG14 (Trypsin family protein with PDZ domain-containing protein): enables, IDA PMID:24719325; IEA
- AT5G66960 (Prolyl oligopeptidase family protein): enables, IBA; IEA
- ESP: enables, IMP PMID:23898031; ISS PMID:16582011

Genes annotated directly: enables, IEA (61):
AT3G20015 AT1G25510 AT5G23540 ASPG1 BETA-VPE AT2G47390 AT5G27607 CSN6A AT4G30540 Plsp2A AT1G67690 CSN5A EIF2 AT1G76140 AT3G07090 BRCC36A DELTA-VPE DEG11 ATSTE24 SPPA DEG12 CSN5B SUS2 DEG10 AT4G04200
AT3G61540 AMSH2 AT2G25190 AT4G31980 AT1G80690 CSN6B PIP BRCC36B AT5G10540 AT4G25680 AT5G47310 AT5G65620 AARE AT2G23960 GAMMA-VPE AT4G25660 AT4G17486 TPP TIF3H1 ALPHA-VPE AT2G23970 DEG4 DEG13 AT5G25170 AT1G50380
AT4G38780 AT1G47740 AMSH1 AT1G20380 AT1G08750 AT5G51540 DEG1 AMSH3 DEG3 MEE34 RPN8A

Genes annotated directly: enables, IBA (6):
LON2 AT5G42620 LAP2 AT1G56700 AT4G30910 LAP1
